# ARID3B (AT-rich interaction domain 3B)

Organism: Homo sapiens
Source: ChEA3, ARCHS4 co-expression library
Content: the 300 genes whose expression follows the factor's most closely across public RNA-seq samples

Co-expressed genes (300):
LIN28A, VRTN, ZSCAN10, TRIM71, DNMT3B, PHC1, CLDN6, IGF2BP1, RBPMS2, C13orf42, SEPHS1, LRRK1, SALL2, CECR2, PODXL, JARID2, ABHD12B, HHLA1, POU5F1, CYP2S1, GPC4, SLC7A3, ZFP42, RCOR2, IGF2BP3,
SEMA6A, PRDM14, EPHA1, RCC2, PHC1P1, SALL4, CRIPTO, FZD7, TENT5B, APELA, FBN3, DPPA4, VASH2, USP44, TCF7L1, NANOG, LIN28B, SINHCAF, L1TD1, LOC102724560, LRRN1, HES3, SMARCC1, ZIC3, TERF1,
NR6A1, COL26A1, TEAD2, CNMD, NASP, CBX2, HMGA1, HNRNPA1, KDM2B, RCOR1, CDC25A, PBX2, SLC16A1, RNF44, PSIP1, CD24, FRAS1, AKIRIN1, ZNF589, ILF3, SLC2A3, ZIC5, AASS, ERCC2, HIC2,
ARID3A, PLCXD1, NLGN4X, CHAF1A, ACVR2B, PAICS, CNN2, MSH2, ALPL, LARGE2, CLN8, NLN, POLR3G, FGFR1, BEND3, ADAM9, PARP1, TRIM28, GJC1, GLDC, PFAS, BEND4, MSH6, SNRPN, FRAT2,
IGDCC3, JADE1, CD59, GNG12, RPL39L, TCF3, MIDN, GATAD2A, NFIC, SETD7, GPR176, MYOF, MTA3, ZBTB39, PIF1, MDN1, SMO, USP28, USP9X, HMGB3, KIF26A, IL17RD, ADAMTS19, MAD2L2, GTPBP1,
ARID1A, TCOF1, CBL, NFIX, MYH10, ANOS1, TACC3, NUCKS1, H3-3A, LMNB1, DCAF15, CSRP1, IPO5, NKX1-2, FKBP9, FAM222B, TSSC2, PLEKHG4B, BUB1B, FOXD3, HNRNPD, SCARB2, IGLON5, SMARCD1, ZIC2,
PIM2, STK26, DNMT3A, TIMP2, SFRP2, TET1, F11R, CAST, CAV1, TUBB, KDM1A, LGALS3BP, TICRR, IGF2BP2, N4BP3, TWF1, SMARCA4, STRN4, CAVIN1, RHOC, ATXN3, CCNJL, NIBAN2, OAZ2, EP300,
EHD2, GLB1L3, KDELR2, POU2F1, WDHD1, RND2, QPRT, CIB2, NIPSNAP1, SSBP3, TPTEP1, OSMR, CBS, KLHDC7A, CAPN2, SERBP1, FOXI3, NSD1, EIF4EBP2, FIGNL2, CACHD1, MCM3, MBTD1, PELP1, CARM1,
PHGDH, GINS1, G3BP2, ALCAM, CGNL1, TTLL4, NHERF2, LAPTM4B, PARVA, SNRPA, HELLS, CRIM1, NBL1, NKAIN1, TRIM24, CCNB1IP1, EHMT2, ZNF738, KNOP1, ADD2, SOX13, NT5DC2, MAGEB17, HNRNPAB, VCL,
TMEFF1, HCFC1, EPS8, FAM124A, KDM5B, LIG3, ANKRD18CP, DDR2, CARHSP1, COMT, ZNF532, CHEK1, ORC1, CAD, NT5E, LGALS1, DKK3, CYBRD1, BUB1, ZNF850, DSTN, UGP2, ZMYM3, ME1, MCM5,
TGIF2, TSPAN18, PAWR, NPM1, GULP1, TKT, ARHGAP19, TNS2, ZNF48, NACC1, HLA-DPB2, ROR1, CRIPTO3, LAMP2, HIP1, PRMT1, QSER1, VANGL2, SOX2, XRCC5, SEMA3C, RRAS2, MDK, ASPH, HNRNPM,
CD63, SPSB4, SYT6, HSP90AB1, DGKK, LAMB2, MYBL2, GJA1, CENPV, FAM114A1, MYO1C, CD151, NLRP2, ZCCHC3, EXTL3, G3BP1, NRP1, ADGRL2, MRS2, DAZAP1, S100A16, IL6ST, SYNGAP1, ITGAV, PROSER1
